# negative regulation of glial cell proliferation (GO:0060253)

Organism: Homo sapiens
Source: miEAA, GO Annotations mature

microRNAs (1):
- hsa-miR-146a-5p
